Organism: Homo sapiens
Source: TFLink, small-scale evidence

Targets (7):
- ABCB1 (ATP binding cassette subfamily B member 1): inferred by curator [TRRUST]; PMID 29087512, 17667922
- ALOX5 (arachidonate 5-lipoxygenase): inferred by curator [TRRUST]; PMID 29087512, 19781662
- ESR1 (estrogen receptor 1): inferred by curator [FANTOM4_via_DoRothEA]; PMID 15746193, 20211142
- IGF2 (insulin like growth factor 2): inferred by curator [TRRUST]; PMID 29087512, 19666599
- IRF8 (interferon regulatory factor 8): inferred by curator [TRRUST]; PMID 19074829, 29087512
- MGMT (O-6-methylguanine-DNA methyltransferase): inferred by curator [TRRUST]; PMID 15657354, 29087512
- SETDB1 (SET domain bifurcated histone lysine methyltransferase 1): inferred by curator [TRRUST]; PMID 17066076, 15327775, 29087512

Transcription factor: MBD1 (methyl-CpG binding domain protein 1)
